# monoatomic cation transmembrane transporter activity

Organism: Escherichia coli K-12
Source: Gene Ontology annotations
Aspect: molecular function
Evidence codes: IEA electronic annotation

Enables the transfer of cation from one side of a membrane to the other.

Genes annotated directly: enables, IEA (13):
- zitB (Zn(2(+))/Cd(2(+))/Ni(2(+))/Cu(2(+)) exporter)
- cvrA (putative K(+):H(+) antiporter)
- trkG (Na(+)-dependent K(+) transporter TrkG)
- fieF (Zn(2(+))/Fe(2(+))/Cd(2(+)) exporter)
- trkH (K(+) transporter TrkH)
- yfbS (putative transporter YfbS)
- kefB (K(+) : H(+) antiporter KefB)
- kefC (K(+) : H(+) antiporter KefC)
- ybjL (putative transport protein YbjL)
- trkA (NAD-binding component of Trk potassium transporters)
- ybaL (putative transporter YbaL)
- yidE (putative transport protein YidE)
- cusA (copper/silver export system RND permease)

Further genes annotated to more specific terms (128):
- adeP (adenine:H(+) symporter)
- afuC (ABC transporter ATP-binding protein AfuC)
- atpA (ATP synthase F1 complex subunit alpha)
- atpB (ATP synthase Fo complex subunit a)
- atpC (ATP synthase F1 complex subunit epsilon)
- atpD (ATP synthase F1 complex subunit beta)
- atpE (ATP synthase Fo complex subunit c)
- atpF (ATP synthase Fo complex subunit b)
- atpG (ATP synthase F1 complex subunit gamma)
- atpH (ATP synthase F1 complex subunit delta)
- bcr (multidrug efflux pump Bcr)
- chaA (Na(+)/K(+):H(+) antiporter ChaA)
- clcA (chloride:H(+) antiporter ClcA)
- codB (cytosine transporter)
- copA (Cu(+) exporting P-type ATPase;soluble Cu(+) chaperone)
- corA (Ni(2(+))/Co(2(+))/Mg(2(+)) transporter)
- cusB (copper/silver export system membrane fusion protein)
- cusC (copper/silver export system outer membrane channel)
- cyoA (cytochrome bo3 subunit 2)
- cyoB (cytochrome bo3 subunit 1)
- cyoC (cytochrome bo3 subunit 3)
- cyoD (cytochrome bo3 subunit 4)
- cysZ (sulfate:H(+) symporter)
- dctA (C4 dicarboxylate/orotate:H(+) symporter)
- dgoT (D-galactonate:H(+) symporter)
- dtpA (dipeptide/tripeptide:H(+) symporter DtpA)
- dtpB (dipeptide/tripeptide:H(+) symporter DtpB)
- dtpC (dipeptide/tripeptide:H(+) symporter DtpC)
- dtpD (dipeptide:H(+) symporter DtpD)
- feoB (Fe(2(+)) transporter FeoB)
- fhuC (Fe(3(+)) hydroxamate ABC transporter ATP binding subunit)
- fhuE (ferric coprogen/ferric rhodotorulic acid outer membrane transporter)
- fliI (flagellar export ATPase FliI)
- fruA (fructose-specific PTS multiphosphoryl transfer protein FruA)
- frvB (putative PTS enzyme IIBC component FrvB)
- frwC (putative PTS enzyme IIC component FrwC)
- fucP (L-fucose:H(+) symporter)
- gabP (4-aminobutanoate:H(+) symporter)
- galP (galactose:H(+) symporter)
- garP (galactarate/D-glucarate transporter GarP)
- glcA (glycolate/lactate:H(+) symporter GlcA)
- gltP (glutamate/aspartate : H(+) symporter GltP)
- gltS (glutamate:sodium symporter)
- gntP (fructuronate transporter)
- gntU (low-affinity gluconate transporter)
- gudP (galactarate/D-glucarate transporter GudP)
- hcaT (putative 3-phenylpropionate transporter)
- hycC (hydrogenase 3 membrane subunit HycC)
- hycE (hydrogenase 3 large subunit)
- hycG (hydrogenase 3)
- hyfB (hydrogenase 4 component B)
- hyfD (hydrogenase 4 component D)
- hyfG (hydrogenase 4 catalytic subunit HyfG)
- hyfI (hydrogenase 4 catalytic subunit HyfI)
- kch (K(+) channel Kch)
- kdgT (2-dehydro-3-deoxy-D-gluconate:H(+) symporter)
- kdpA (K(+) transporting P-type ATPase subunit KdpA)
- kdpB (K(+) transporting P-type ATPase subunit KdpB)
- kdpC (K(+) transporting P-type ATPase subunit KdpC)
- kdpF (K(+) transporting P-type ATPase subunit KdpF)
- kgtP (alpha-ketoglutarate:H(+) symporter)
- kup (K(+):H(+) symporter Kup)
- lacY (lactose permease)
- lldP (lactate/glycolate:H(+) symporter LldP)
- lplT (lysophospholipid transporter)
- mdfA (multidrug efflux pump MdfA/Na(+):H(+) antiporter/K(+):H(+) antiporter)
- mdtM (multidrug efflux pump/bile salt:H(+) antiporter/Na(+):H(+) antiporter/K(+):H(+) antiporter)
- melB (melibiose:H(+)/Na(+)/Li(+) symporter)
- mgtA (Mg(2(+)) importing P-type ATPase)
- mhpT (3-hydroxyphenylpropionate/3-hydroxycinnamate:H(+) symporter)
- mngA (2-O-alpha-mannosyl-D-glycerate specific PTS enzyme II)
- mntH (Mn(2(+)):H(+) symporter)
- mntP (Mn(2(+)) exporter)
- motA (motility protein A)
- motB (motility protein B)
- nanT (N-acetylneuraminate:H(+) symporter)
- ndh (NADH:quinone oxidoreductase II)
- nhaA (Na(+):H(+) antiporter NhaA)
- nhaB (Na(+):H(+) antiporter NhaB)
- nikB (Ni(2(+)) ABC transporter membrane subunit NikB)
- nikC (Ni(2(+)) ABC transporter membrane subunit NikC)
- nikD (Ni(2(+)) ABC transporter ATP binding subunit NikD)
- nikE (Ni(2(+)) ABC transporter ATP binding subunit NikE)
- nuoA (NADH:quinone oxidoreductase subunit A)
- nuoB (NADH:quinone oxidoreductase subunit B)
- nuoC (NADH:quinone oxidoreductase subunit CD)
- nuoE (NADH:quinone oxidoreductase subunit E)
- nuoF (NADH:quinone oxidoreductase subunit F)
- nuoG (NADH:quinone oxidoreductase subunit G)
- nuoH (NADH:quinone oxidoreductase subunit H)
- nuoJ (NADH:quinone oxidoreductase subunit J)
- nuoK (NADH:quinone oxidoreductase subunit K)
- nuoL (NADH:quinone oxidoreductase subunit L)
- nuoM (NADH:quinone oxidoreductase subunit M)
- nuoN (NADH:quinone oxidoreductase subunit N)
- nupC (nucleoside:H(+) symporter NupC)
- nupG (nucleoside:H(+) symporter NupG)
- panF (pantothenate:Na(+) symporter)
- pitA (metal phosphate:H(+) symporter PitA)
- plaP (putrescine:H(+) symporter PlaP)
- pntA (pyridine nucleotide transhydrogenase subunit alpha)
- pntB (pyridine nucleotide transhydrogenase subunit beta)
- proP (osmolyte:H(+) symporter ProP)
- putP (proline:Na(+) symporter)
- puuP (putrescine:H(+) symporter PuuP)
- rcnA (Ni(2(+))/Co(2(+)) exporter)
- rutG (pyrimidine:H(+) symporter)
- satP (acetate/succinate:H(+) symporter)
- setA (sugar exporter SetA)
- setB (sugar exporter SetB)
- setC (putative exporter SetC)
- sstT (serine/threonine:Na(+) symporter)
- tdcC (threonine/serine:H(+) symporter TdcC)
- tehA (tellurite resistance protein)
- uraA (uracil:H(+) symporter UraA)
- xylE (D-xylose:H(+) symporter)
- yaaJ (putative transporter YaaJ)
- ybhL (Bax1-I family protein YbhL)
- yccA (modulator of FtsH protease)
- ydfJ (putative transporter YdfJ)
- yjbB (putative inorganic phosphate export protein YjbB)
- yjcE (putative transporter YjcE)
- yrbG (putative transport protein YrbG)
- zntA (Zn(2(+))/Cd(2(+))/Pb(2(+)) exporting P-type ATPase)
- zntB (Zn(2(+)):H(+) symporter)
- znuB (Zn(2(+)) ABC transporter membrane subunit)
- znuC (Zn(2(+)) ABC transporter ATP binding subunit)
- zupT (divalent metal ion transporter ZupT)

Identifier: GO:0008324
Synonyms: transmembrane cation transporter activity
Parent terms: is a monoatomic ion transmembrane transporter activity
Child terms with annotated genes: monoatomic cation channel activity (19); proton transmembrane transporter activity (89); solute:monoatomic cation symporter activity (54); ATPase-coupled monoatomic cation transmembrane transporter activity (17); monoatomic cation efflux transmembrane transporter activity (2); metal ion transmembrane transporter activity (56)
